lung carcinoma
Homo sapiens, Harmonizome dataset GWASdb SNP-Disease Associations

A lung cancer that has_material_basis_in abnormally proliferating cells derives_from epithelial cells and is located_in the lungs and has_symptom cough and has_symptom chest discomfort or pain and has_symptom weight loss and has_symptom hemoptysis. (Human Disease Ontology, DOID_3905)

Link: http://jjwanglab.org/gwasdb/gwasdb2/gwasdb2/go_trait/DOID:3905
Set type: disease
Association: gene-disease associations by manual GWAS curation
Measurement: genetic association by data aggregation from genome-wide association and other genetic association studies

Genes (335):
XKR6, CHRNA3, HYKK, TERT, CHRNB4, IREB2, TP63, BTNL2, CSMD1, SGCZ, JAZF1, APOM, FAM13A, CLPTM1L, BPTF, CACHD1, MSH5, MAP3K5, TSBP1, APBA2, C2, NELL1, TRPM1, FARP1, BBOX1,
POLR1H, HCG18, HLA-DQA1, CFB, WHR1, PPP1R18, KDM1A, ATP2A3, CYP39A1, PPEF1, CREB3L2, DMD, RNF39, ABCF1, HCG9, HELQ, TCF19, NPFFR2, PPME1, SLC24A3, UTP18, XXYLT1, TNXB, MUCL3, CHRNA5,
NOTCH4, EIF4E2, LOC100507065, FCGBP, SAXO1, ABCC4, DAB1, POLR1HASP, CMKLR1, LDB2, TRIM31, LOC100129636, CELSR2, PIEZO2, ZNRF3, ADAMTS7, STXBP5, PRRC2A, TMEM163, C6orf15, GPANK1, SEC63, SORCS2, OR12D3, FLOT1,
VLDLR, M6PR, PHC1, VARS2, MAP2K4, EML1, KCNJ3, TLE2, CDH2, SKIC2, PDCD6, RGS7, UBR1, KCNN3, DSCAM, LOC100507424, FKBP11, MEOX2, ODAD2, CTNNAL1, CARMIL1, ANKS1A, USP10, PLCB1, PGBD1,
CYP4F8, DPF3, ELP1, RYR2, THSD7B, DLST, KAT2B, NCOA2, LAMA1, ZFP57, LINC00189, CDH8, BCR, LRMDA, CDC123, PRR16, DCC, NALCN, C8orf34, SLC35D2, KLRG1, DELEC1, PUS10, ABCC1, EGFL8,
CACNA1C, C5, FAM178B, PSORS1C1, SH3PXD2B, OGFRL1, FRMD8, DENND11, PCSK6, TGM5, HSP90B1, PTPRD, MPP7, USP34, IQSEC3, ITPR2, CNTN5, DDX39B, CPNE5, FRRS1L, MAN1B1, LOC146513, SHROOM3, ZMYND15, CHODL,
HPSE2, KCNE1, TTYH1, LOC100507195, LOC441601, CAMKMT, ARHGAP24, SLC13A5, STN1, PLEKHG4B, MYH9, SLC2A7, SLC17A1, SRD5A2, CLPB, ALKBH6, SRD5A3, DOCK1, TMCO6, PRC1, JAML, ZC3H3, EHMT2, TRPC7, CA10,
CLIP3, SUN5, SRGAP1, SGMS1, CAPN12, TCEA3, ZBTB16, EFCAB8, MEMO1, MORF4L1, LINGO2, PCDH17, COL19A1, SCARB1, LOC100506985, NAALADL2, BCL11B, PTPRO, PAQR5, GPA33, TP53BP1, GLDN, ADARB2, JADE2, PRKG1,
AIFM2, NIM1K, SP100, EBF3, SEMA6D, AHSA2P, WNK1, NUCB2, AGBL4, LINC01621, ULK2, GTSF1, PPARA, PSD3, TENM2, RNF168, ATP6V0A4, SETBP1, TAF9, LOC644662, DPH6, MRPL54, LOC285692, TMEM255B, ACTN4,
MRPL23, FOXP1, ALDH7A1, NELFE, ARHGEF10, EIF3K, RYR1, ZNF229, HS6ST3, LBH, AMPD3, IP6K2, DNAH11, PPA2, AGPAT3, SFTPB, KLF12, MS4A2, GPR158, MAGI2, CACNA2D3, PSMA4, LOC440600, ELF3, ROBO2,
HCG27, DLG2, CTNNA2, PRKN, GNAI1, LRRC4C, NUDT3, PITPNM3, CNTN4, TBC1D8, DOCK5, KMT2E, CDH23, BAZ1A, SORBS3, MCHR2, BSN, DGKI, REM1, TMEM222, EFR3A, CEP128, PTPN13, PKHD1, ARK2C,
FMN1, GABRB1, MIR3135B, AADACL3, ATP8A2, ROR1, PCDHA9, RASGRP3, ARID1A, LINC00473, UBOX5, INSC, SCAF11, TGFB2, LOXHD1, MARCHF1, SECISBP2L, MTHFR, HS3ST4, SLIT3, MROH2A, RAI1, ZNF287, MTUS1, ADGRB3,
SH2D4B, PDGFB, SASH1, ITPR3, ONECUT2, KCNMA1, SLC1A2, PTCHD3, SLC8A1, LAMA4, XPO1, MAGI1, CDH10, ABCG1, TACC2, TBC1D22A, PBX1, NEBL, GSG1L, KLHL31, TSPAN9, LHFPL6, SPACA1, MAPK4, C3,
F2RL2, CARD8, LGMN, DEMA1, BACH2, WWOX, SPRED1, KSR2, TSPAN33, FRMD5
